GO term: propanoyl-CoA C-acyltransferase activity
Species: Homo sapiens
Database: Gene Ontology annotations
Description: Catalysis of the reaction: choloyl-CoA + propanoyl-CoA = 3alpha,7alpha,12alpha-trihydroxy-24-oxo-5beta-cholestan-26-oyl-CoA + CoA.
Identifier: GO:0033814
Parent terms: is a acyltransferase activity, transferring groups other than amino-acyl groups
Aspect: molecular function
Evidence codes: IEA electronic annotation

Genes annotated directly (1):
- SCP2 (sterol carrier protein 2): enables, IEA
